# RHOXF2 (Rhox homeobox family member 2)

Organism: Homo sapiens
Source: ChEA3 tissue library, pancreas
Content: genes co-expressed with the factor in samples of this tissue

Co-expressed genes (300):
RP1-296G17.3, RP11-362F19.2, RP11-694O4.1, OR1AB1P, RP11-631M6.3, SPMIP2, RPL21P135, SRMP2, RHOXF2B, CTD-3006G17.2, RP11-473P24.2, MS4A2, GPLD1, AICDA, CNDP1, HSP90AB7P, AC010886.2, SHCBP1L, MS4A10, CSF2RA, TMEM239, IL5RA, GDPGP1, MKRN5P, AC073055.2,
WBP2NL, CNR2, RP5-994D16.11, KB-1980E6.2, RP11-354K4.1, RP11-608O8.2, SLC60A2P1, RP11-114M5.1, TMPRSS11B, PGBD4, RP11-123C21.2, ZNF733P, LYPD4, TERB1, RP11-359H18.2, ZNF849P, BNIP3P8, ZNF736P1Y, SUZ12P1, MTND5P29, CCNL2P1, RP11-345I18.4, NAP1L1P2, ZNF519P3, AC004938.5,
RP11-347H15.2, ST13P3, PPIL6, RP11-613H2.2, ZNF680P1, ZNF99, CDR1, DDX6P2, EYA1, MTRNR2L4, RP1-34L19.1, UBTFL11, RP6-22P16.1, SHLD2P2, RP11-561N12.2, RP11-503N18.5, FUCA1P1, RHD, MTND5P21, CMB9-14B22.1, ALG14, IBA57, SCRG1, HMGB3P14, ZNF92P2,
AFMID, HNRNPA1P23, NIFKP4, EEF1A1P31, ZNF723, PCNX2, EIF2S2P5, STAR, BTBD7P1, TPT1P11, NPM1P14, ZNF284, AKAP17BP, MTND2P40, ABC7-42418200C9.1, TUBB4BP7, RP4-791C19.1, GAN, RP3-341D10.1, NDUFB4P2, UBTFL9, GSTA9P, UBE2NL, MYADML, CTD-2538A21.1,
RP11-39C10.1, ZNF492, KLLN, ERHP1, LGI1, HNRNPA1P28, AC083899.1, RP11-163G10.2, RP4-673D20.6, ENO4, RPS2P45, RP11-532L16.1, RP11-531F16.3, ZNF285, AC090453.1, ZNF72BP, SYCP3, RP11-43P5.1, AC008686.1, CD3G, SDHCP4, DASS-23B5.1, MTND1P14, AC002429.5, NDUFAF4P2,
RP11-104C4.6, H2BC26, OR2H2, PPIAL4G, WIF1, AC073264.10, CTAGE12P, AC078899.3, DNAJB5P1, CRB1, ZNF66, MYO3B, MIR9-1HG, RP11-628J14.1, OR8B5P, AC010733.5, OR7E21P, SULT1A1, MARK2P8, RP11-113I24.1, RP11-420K14.1, RPL22P18, TEDDM1, ANKRD45, GTF2IRD2P1,
FGF8, ZNF688, MYOG, CTD-3233P19.8, GCM1, FAM110D, RP11-160A9.3, RPL5P14, AC091493.1, INTS6, CTD-2062F14.2, RP5-928E24.4, SPATA4, CDKL1, BCORP1, OFD1P17, PABPC1P1, SFI1, TNIP3, HMGN1P14, PCDHB1, RP11-340I6.5, SDAD1P1, TBR1, EMX2,
HTATSF1P1, SERBP1P1, PPARA, RP11-66N5.2, RP11-21G15.1, KXD1, GPR85, CELF5, RPS3AP46, LRRC37A5P, SCUBE1, SLC25A48, BCDIN3D, MTHFD2P1, AC004386.4, RP11-350G24.2, RPS3AP5, LRRC37A, KIAA1210, RP11-451G4.2, RP11-93O17.2, RPL7P36, CYCSP35, PPM1N, CTSLP2,
PDGFA, RPGRIP1, GRM3, C10orf67, LMO3, BRD7P1, RPL7P10, GBP1P1, TRIM72, MSX1, RP11-638L3.4, RP11-382J24.2, CDY7P, EFR3B, ANKUB1, RP11-358L22.2, RP11-472B18.1, PRAMEF17, RP11-159K7.1, MTATP8P2, RP11-266E8.2, RP11-480O10.2, VN1R8P, CTD-2299E8.1, OR7E55P,
SEC63P2, OR7E148P, RPL7AP69, MTND4P13, OTUD4P1, SLC35G3, RP11-329N22.2, RP11-703I16.3, PPP1R12BP1, UBE2HP1, RP5-964H19.2, RP13-383K5.4, LARP1BP1, AK6P2, RP11-548N1.1, RP11-534I8.1, RP6-159A1.2, PSMC1P3, RNASEH2B, RP11-883G10.1, CCNDBP1, RP3-455H14.1, RP11-307L3.2, IMPDH1P6, FARSBP1,
RPS5P7, KRTAP5-4, GNAQP1, RP11-1217F2.22, ZNF736P11Y, AC025263.3, CT55, OR7E35P, AC017078.1, DLX6, SALL3, FAM76A, GPATCH2, CTD-2542C24.14, RP11-364M6.1, TSPY5P, AC063976.7, GPR83, ST13P5, VEZF1P1, RPL23AP19, ZNF98, SDAD1P2, RPL7AP10, TDRD12,
ADRB1, ZNF729, MTND4P26, OPRK1, TEX56P, TUBBP2, RPS20P35, TTC39C, ZSCAN4, KIAA0825, RBM17P4, CCDC148, RP4-775C13.1, IFNL3P1, RP3-499B10.3, ARIH1, RP11-309P22.1, SRGAP2B, TPT1P12, CDC42SE1, PPP1R2B, LILRA5, RP11-792A8.3, TUBBP10, RP1-292B18.1
